regulation of neurotransmitter receptor localization to postsynaptic specialization membrane
Bos taurus, Gene Ontology annotations

Any process that modulates the frequency, rate or extent of neurotransmitter receptor localization to postsynaptic specialization membrane.

Identifier: GO:0098696
Parent terms: is a regulation of biological quality; is a regulation of protein localization to synapse; is a regulation of receptor localization to synapse; is a regulation of protein localization to cell periphery; is a regulation of protein localization to membrane
Regulates: regulates neurotransmitter receptor localization to postsynaptic specialization membrane
Aspect: biological process
Evidence codes: IBA biological aspect of ancestor; IEA electronic annotation

Genes annotated directly (3):
- GPC4 (glypican 4): involved in, IBA
- NETO2 (neuropilin and tolloid like 2): involved in, IBA
- NETO1 (neuropilin and tolloid like 1): involved in, IBA

Genes annotated directly: involved in, IEA (8):
ADAM10, DAG1, GABARAP, HRAS, OGT, RAP1A, TMEM108, TRAF6
